Pathway: Aminocaproic Acid Action Pathway
Species: Rattus norvegicus
Database: PathWhiz, Enrichment Map gene sets
Identifier: PW000308
Note: members projected from human orthologs

Genes (18):
Col1a1 F10 F12 F13a1 F13b F2 F3 F7 F8 F9 Fga Fgb Fgg Ggcx Klkb1 Plat Plg Vkorc1
